Organism: Homo sapiens
Source: Rat Genome Database disease ontology annotations
Evidence codes: IAGP association of genotype and phenotype

Genes annotated directly (1):
- ATP8A2 (ATPase phospholipid transporting 8A2): IAGP from ClinVar; IAGP from OMIM; IAGP from ClinVar PMID:25741868; 1 more

Disease: cerebellar ataxia, impaired intellectual development, and dysequilibrium syndrome 4
A cerebellar ataxia, impaired intellectual development, and dysequilibrium syndrome that has material basis in homozygous or compound heterozygous mutation in the ATP8A2 gene on chromosome 13q12.13.
Identifier: DOID:0070559
Synonyms: ATP8A2-RELATED CONDITION; CAMRQ4; CAMRQ syndrome 4; cerebellar ataxia and mental retardation with or without quadrupedal locomotion 4; CEREBELLAR ATAXIA, INTELLECTUAL DISABILITY, AND DYSEQUILIBRIUM SYNDROME 4; cerebellar ataxia, mental retardation, and disequilibrium syndrome 4
Parent terms: is a cerebellar ataxia, impaired intellectual development, and dysequilibrium syndrome
